Organism: Drosophila melanogaster
Source: FlyEnrichr library GO Biological Process GeneRIF Predicted zscore
Set type: genes predicted for the term from their co-expression with genes already linked to it

Genes (88):
ACC, Acer, Acsl, Adh, AkhR, Alas, Aldh, Amph, anchor, apolpp, Apoltp, betaTub97EF, bgm, CG6178, CLIP-190, cry, CrzR, D2hgdh, speck, daw, Desat1, Dif, DNaseII, dsb, eas,
Eno, fbl, Fmo-2, fon, foxo, Gba1b, Gk1, GNBP3, Gnmt, Gpdh1, Gpo1, HDAC6, Idgf2, Idgf4, Idh, if, Indy, Iris, Irk2, Lip4, Lpin, LpR1, LpR2, Lsd-1, ltl,
mAcon1, Marf, Men, Mfe2, Mhcl, mino, Mlp84B, modSP, mxt, nec, Nep4, Nha2, Oda, Pdh, PGRP-LC, Pink1, PKD, pug, pyd3, Rim2, sals, Sap-r, Sesn, SPE, Spn42Dd,
svp, t, Tg, Thor, tim, tn, Tps1, Treh, tsl, v, Wdr62, whd, Zasp66

Gene set: long-chain fatty acid metabolic process (GO:0001676)
